Radioulnar Synostosis with Amegakaryocytic Thrombocytopenia 2
Rattus norvegicus, Rat Genome Database disease ontology annotations

Identifier: DOID:9007517
Synonyms: MECOM-ASSOCIATED SYNDROME; MECOM-RELATED CONDITION; RUSAT2
Parent terms: is a Radioulnar Synostosis with Amegakaryocytic Thrombocytopenia
Evidence codes: ISO sequence orthology

Genes annotated directly (2):
- Cav1 (caveolin 1): ISO from ClinVar PMID:25741868
- Mecom (MDS1 and EVI1 complex locus): ISO from OMIM; ISO from ClinVar PMID:17576681
